Arterial tortuosity syndrome
Homo sapiens, Enrichr library Rare Diseases AutoRIF Gene Lists

Set type: genes associated with a disease
Resource: https://amp.pharm.mssm.edu/geneshot/

Genes (48):
ACE, ACTA2, ADAMTS2, ALDH1A1, B4GALT5, CCN2, CFD, COIL, COL1A1, COL1A2, COL2A1, COL3A1, COL5A1, COL5A2, COL5A3, COL6A1, COL6A2, EFEMP2, EGF, ELK1, ELK3, ELK4, ELN, FN1, ILK,
KCNB1, MARCO, MMP2, MMP9, MYH11, MYLK, PDF, POLE, POLI, POR, PTGIS, RET, SCD, SLC2A10, SMAD3, SMAD7, SRF, SRI, TGFB2, TGFBR1, TGFBR2, TNXA, TNXB
